# aldosterone biosynthetic process

Organism: Bos taurus
Source: Gene Ontology annotations
Aspect: biological process
Evidence codes: IBA biological aspect of ancestor; IEA electronic annotation

The chemical reactions and pathways resulting in the formation of aldosterone, a corticosteroid hormone that is produced by the zona glomerulosa of the adrenal cortex and regulates salt (sodium and potassium) and water balance.

Genes annotated directly (3):
- F1MU47: involved in, IBA; IEA
- CYP11B1 (cytochrome P450, subfamily XI B, polypeptide 1): involved in, IBA
- LOC787628 (cytochrome P450 11B1, mitochondrial): involved in, IBA

Identifier: GO:0032342
Parent terms: is a C21-steroid hormone biosynthetic process; is a mineralocorticoid biosynthetic process; is a aldosterone metabolic process; is a primary alcohol biosynthetic process; is a ketone biosynthetic process; is a aldehyde biosynthetic process; is a olefinic compound biosynthetic process
